Compound: ketoprofen
Species: Homo sapiens
Database: DSigDB
Evidence: text mining of abstracts

Genes named with it (5):
- ALB (albumin): PMID 20930422, 19596536, 22764574, 22627382, 21488149, 20919914
- BBS9 (Bardet-Biedl syndrome 9): PMID 21641437, 23876769, 21381422, 21197532, 21840010, 24270045
- CYGB (cytoglobin): PMID 20140424, 19913277, 20930422, 19849999, 22138569
- DSC2 (desmocollin 2): PMID 21167280, 21679754, 23266758, 24211649, 23066178, 22026123
- PTGS1 (prostaglandin-endoperoxide synthase 1): PMID 20650641, 21780552, 24853403, 24628410, 20840388, 20004922
